Organism: Homo sapiens
Source: Probes & Drugs

Targets (7):
- CCNB1 (cyclin B1): biochemical pActivity 6.4; cellular pActivity 6.4
- CCNB2 (cyclin B2): biochemical pActivity 6.4; cellular pActivity 6.4
- CCNB3 (cyclin B3): biochemical pActivity 6.4; cellular pActivity 6.4
- CDK1 (cyclin dependent kinase 1): biochemical pActivity 6.4; cellular pActivity 6.4
- CDK5 (cyclin dependent kinase 5): biochemical pActivity 6.22
- CDK5R1 (cyclin dependent kinase 5 regulatory subunit 1): biochemical pActivity 6.22
- GSK3B (glycogen synthase kinase 3 beta): biochemical pActivity 7.52; cellular pActivity 7.52

Compound: PD082881
